Organism: Homo sapiens
Source: ChEA3 tissue library, upper GI
Content: genes co-expressed with the factor in samples of this tissue

Co-expressed genes (300):
AC007875.2, CHFR, GANC, OR2A42, CALCB, SMIM35, TBC1D26, RP11-515E23.1, RP1-283E3.4, SLC25A51, CHMP4A, SLC71A3P, FGF11, TPTEP1, INSL6, ZPR1P1, RCL1, LINC00674, RP11-680E19.1, IQANK1, PRIM2, ANKRD62P1, RP11-727A23.1, FAM238A, RP11-1070B7.1,
CD99P1, BAHD1, RP5-1065J22.4, PKD1L3, CEACAM20, PRAC2, CCDC179, IGHGP, OR6F1, AC027682.1, RP11-402G3.3, HPD, RP11-184J23.2, BMS1P21, DUXAP8, OR2C3, ADPRHL1, FAM90A12, AC004381.8, ANTXRLP1, SAA2-SAA4, KRT18P34, HHATL, WHR1B, ZNF705EP,
RP11-274B21.13, NLRP3P1, PARGP1, RP11-605P22.1, C3orf85, KRTAP5-2, VXN, RP11-262H14.11, DPPA2P4, AF001550.9, SPDYE18, AC007389.1, SAA4, RP11-553K23.2, NR2E3, AL450992.6, CCM2L, NBPF7P, BMS1P3, NBPF5P, XXBAC-BPG181B23.6, AC003958.1, KRT41P, RNF2P1, CLDN34,
CTD-2285G11.1, RP11-404P21.9, PPP1R2P1, RP11-84A14.6, CYP2G1P, TSSK2, AKR1C8, RP11-23J9.6, RP11-96A1.4, TRBV27, RP11-403I13.9, SIGLEC22P, AC007272.3, BMS1P7, RPSAP65, RP11-231I13.2, RP11-392E22.5, RBMY2CP, RBMY2DP, RP11-702H23.2, RP3-511B24.5, RP11-69H7.2, OR5BK1P, RP11-15B24.3, CYP4A26P,
TRGV2, RP11-58C22.1, RP11-369J21.13, DEFB109B, AC114737.3, RP11-1036E20.7, OR7E28P, MT1DP, DRC11L, SFTA3, BMS1P12, OR5BT1P, GPR79P, FAM91A3P, IGKJ2, AC096579.13, APCS, PCBP2P1, OR2A1, AQP2, UBE2L2, ACOT6, RBMY2BP, IFITM4P, TRGV1,
RP11-141C7.5, TUBA3E, SPTLC1P1, GCSHP3, RP11-508N22.9, PARP4P3, ANTXRL, RP11-645C24.4, AP005242.1, IGKJ1, C5orf67, UMOD, RP11-55J15.2, IMPA1P1, RP3-465N24.5, ST3GAL1P1, PGBD4P3, RP11-193F5.4, CTD-2547E10.6, RP11-1221G12.2, OOSP1, CRP, RP13-210D15.9, TUBA3D, ANKRD20A17P,
CH17-478G19.2, REG3G, RPL29P23, TMSB4XP6, RP11-132M7.2, RP11-885B4.2, RP11-236F9.2, MED28P7, XXBAC-BPG32J3.20, IGKV1D-33, UBE2L4, OR6E1P, TSSK1B, RP11-73B2.6, RP11-100G15.12, RP11-690I21.3, HNRNPA1P7, SNX18P26, AC010642.2, AC018804.6, KRT8P47, FAM25BP, CSPG4P13, AGAP13P, PDZK1P1,
OR52V1P, RP11-119F19.4, RP11-402G3.5, RP11-50E11.2, ZBTB32, CATSPERZ, RP11-495P10.10, GRIFIN, CTD-2575K13.6, CCND2P1, OVCA2, FTCDNL1, CTD-2313N18.7, RNASE2, IGKJ4, IFNWP19, RP11-403P17.5, LRRC37A15P, RP11-157L3.6, RPL23AP1, AC055876.1, OR1H1P, CYP27B1, RP1-172H20.4, RP11-303G3.6,
NUP210P3, UBE2Q2P11, AC012501.3, RP11-119D9.4, CYP4F25P, AC144568.4, FRG2KP, RP11-12A20.11, RP13-210D15.4, OR8T1P, PRSS51, ADAM21, AC131097.4, KNOP1P4, KRT18P7, PFN1P10, AP002884.2, TRGV4, CDRT15, GLUD1P6, NRN1L, RP11-506K19.1, IL9RP3, BP-2171C21.2, MT1CP,
HCG22, RP11-346M5.1, RP11-192N10.2, RP5-1173I20.1, MRPS6P2, RAB40AL, LDC1P, KRT18P60, MYBPC1, SLC6A21P, CDC50CP, HMGN2P27, CICP4, AC073464.7, CACNA1S, TRGV3, CTB-161M19.2, TRPV5, FAM187B2P, TPBGL, AC093724.2, RP13-228J13.10, OR5BA1P, TRGV5, SPATA20P1,
ZNF729, RBMY2AP, AL365273.1, HSFY2, DDIT4L, CTC-250P20.2, RP11-454P7.3, SPDYE15, RP11-119J18.1, FDPSP7, RP11-65N13.6, AC010547.9, ANKRD18CP, KRT37, HMGN2P36, KCNK4, RNY4P13, RP11-723O4.3, RP1-172N19.1, KRT8P46, RP11-440I14.4, RPL23AP34, RP11-403F21.4, RP11-346J10.2, IGHE,
CALML3, VWFP1, LDHAL6B, BPIFB9P, RP11-848G14.2, RP11-343C2.9, RP11-265D19.6, RNF126P1, IGKV3OR2-268, SLCO5A1, MAGEB17, NUS1P2, TRIM17, SYT14P1, TTN, CSPG4P5, YTHDF3, UOX, ABCB1, ACSM5, ENPP7P4, SIGLEC6, RPL32P9, YWHAEP3, RP11-474N8.9

Transcription factor: ARID3B (AT-rich interaction domain 3B)
